N-acyltransferase activity (GO:0016410)
Caenorhabditis elegans, WormEnrichr library Coexpression Predicted GO Molecular Function 2018

Set type: genes predicted for the term from their co-expression with genes already linked to it

Genes (113):
ags-3 arf-1 arx-3 arx-7 ash-2 bli-5 bus-22 C27F2.4 C56E6.2 cap-1 cap-2 cdc-73 ced-10 ceh-16 cfim-1 cic-1 cks-1 cst-1 cyn-11 dhfr-1 dhhc-1 dhhc-10 dpy-30 ekl-4 elof-1
emg-1 exc-9 F26D11.1 F35G12.7 F45H10.2 F49C12.12 fkb-1 fkb-2 frh-1 gnrr-2 goa-1 gut-2 his-72 hlh-14 hmg-1.2 htz-1 ife-2 ife-4 inx-2 isp-1 let-381 let-60 lhpp-1 lin-26 lsm-1
lsm-3 lsy-22 ltah-1.1 maea-1 mbk-2 mdt-10 mdt-18 mdt-9 mig-2 mls-2 mxl-1 nfyb-1 nfyc-1 nuaf-6 nxt-1 orc-2 plp-1 pot-1 rabr-1 rfk-1 rib-2 rnf-121 rnf-5 rnp-2 rnp-4
rpb-10 rpb-12 rpb-7 rpb-8 rpoa-49 rsp-4 rsp-6 scpl-3 sec-12 sec-61.B sec-61.G sek-3 sel-12 sms-2 snr-1 snr-3 snr-5 snr-7 snu-13 sox-2 sqv-3 sucl-1 swt-4 T10B5.4 taf-13
trpp-1 txdc-17 ubc-18 unc-61 vhl-1 vps-25 Y39G8B.2 Y48A6B.3 Y54E10A.10 Y54G11A.9 Y57G11C.33 zhit-1 ZK795.3
